Relations of Homo sapiens STAT5A in curated interaction databases, through Pathway Commons

STAT5A interacts with ABL1 (IntAct/DIP) [PMID 22286129]; ADAMTS6 (BIND) [PMID 15735688]; ADD3 (IntAct/BioGRID) [PMID 26496610]; AGAP2 (IntAct) [PMID 20075866]; ANGPTL6 (IntAct/BioGRID) [PMID 35140242]; APC (BIND) [PMID 15735688]; AQP11 (BioGRID) [PMID 21988832]; BMX (HPRD) [PMID 9373245]; BNIP1 (BIND) [PMID 15735688]; BRCA1 (BioGRID/HPRD) [PMID 12459499, 26970274]; BRCA2 (BioGRID/HPRD) [PMID 12459499]; BRD8 (BIND) [PMID 15735688]; BTK (BioGRID/HPRD) [PMID 8617237, 11413148]; C1QTNF2 (BIND) [PMID 15735688]; CACNB3 (BIND) [PMID 15735688]; CAMK2A (BIND) [PMID 15735688]; CARM1 (BioGRID) [PMID 18413343]; CBL (IntAct/BioGRID/HPRD) [PMID 12193575, 23533197, 25814554, 33767425]; CBLB (BioGRID) [PMID 30367831]; CBX5 (BioGRID) [PMID 23733954]; CCNB1 (BIND) [PMID 15735688]; CCND2 (BIND) [PMID 15735688]; CCNO (BIND) [PMID 15735688]; CCR5 (HPRD) [PMID 10037796]; CD247 (BioGRID/HPRD) [PMID 9880255].
STAT5A interacts with CDCA3 (BIND) [PMID 15735688]; CDK4 (BIND) [PMID 15735688]; CDK7 (BIND) [PMID 15735688]; CDKN1B (BIND) [PMID 15735688]; CEBPB (HPRD) [PMID 11158330]; CENPJ (HPRD) [PMID 12198240]; CMKLR2 (IntAct) [PMID 31585087]; CREBBP (IntAct) [PMID 9989503]; CRK (IntAct/BioGRID/HPRD) [PMID 11097834, 25241761]; CRKL (BIND/IntAct/BioGRID/HPRD) [PMID 9657743, 9837784, 9845531, 10926930, 11097834, 11167825]; CSF2 (BIND) [PMID 15735688]; CSF2RB (IntAct) [PMID 16437163]; CSNK2B (BioGRID) [PMID 21988832]; CTLA4 (IntAct/BioGRID/HPRD) [PMID 16476059, 25241761]; CYP2C9 (BioGRID) [PMID 21988832]; DCN (BIND) [PMID 15735688]; DDX11 (BIND) [PMID 15735688]; DDX20 (BioGRID) [PMID 33961781]; DLAT (IntAct/BioGRID) [PMID 26496610, 33961781]; DUSP1 (BIND) [PMID 15735688]; EGFR (IntAct/BioGRID/HPRD) [PMID 10358079, 16729043, 22729867, 24135280, 24658140, 25402006 and 1 more]; EGR1 (BIND) [PMID 15735688]; ENO2 (BIND) [PMID 15735688]; EP300 (BioGRID/HPRD) [PMID 9773981, 9989503, 26504087, 30110629]; EPAS1 (BioGRID) [PMID 21988832].
STAT5A interacts with EPOR (BioGRID/HPRD) [PMID 8977232, 10374881, 15644415]; ERBB4 (BioGRID/HPRD) [PMID 15534001, 16729043, 22584572]; ERC1 (BIND) [PMID 15735688]; ERCC8 (BIND) [PMID 15735688]; ERMP1 (IntAct/BioGRID) [PMID 26496610]; ESR1 (BIND/IntAct/BioGRID/HPRD) [PMID 11682624, 15304355]; ESR2 (BioGRID/HPRD) [PMID 11682624]; FARS2 (IntAct/BioGRID) [PMID 26496610]; FBXW7 (BioGRID) [PMID 31843895]; FGF1 (BIND) [PMID 15735688]; FGFR2 (BioGRID) [PMID 21464042]; FGFR4 (BIND) [PMID 15735688]; FLOT1 (IntAct/BioGRID) [PMID 35140242]; FLOT2 (IntAct/BioGRID) [PMID 35140242]; FN1 (BioGRID) [PMID 21988832]; FOXD1 (BIND) [PMID 15735688]; FST (BIND) [PMID 15735688]; GALNT10 (BIND) [PMID 15735688]; GAPDH (BIND) [PMID 15735688]; GDF15 (IntAct/BioGRID) [PMID 26496610]; GHR (IntAct/BioGRID/HPRD) [PMID 8702683, 25241761]; GJB1 (BIND) [PMID 15735688]; GLRX (BIND) [PMID 15735688]; GLUD1 (IntAct/BioGRID) [PMID 21988832]; GNB2 (IntAct/BioGRID) [PMID 21900206].
STAT5A interacts with GSG1 (BIND) [PMID 15735688]; HAVCR1 (BIND) [PMID 15735688]; HDAC1 (BioGRID) [PMID 12574125]; HDAC3 (BIND) [PMID 15735688]; HDAC7 (BIND) [PMID 15735688]; HELZ (BioGRID) [PMID 21988832]; HNRNPH1 (BioGRID) [PMID 26760575]; HOXC10 (BIND) [PMID 15735688]; HOXC8 (BIND) [PMID 15735688]; ICAM5 (IntAct/BioGRID) [PMID 26496610]; IGFBP6 (BIND) [PMID 15735688]; IL2RB (IntAct/BioGRID/HPRD) [PMID 8631883, 10602027, 20816854]; IL2RG (HPRD) [PMID 11418623]; IL3 (BIND) [PMID 15735688]; IL4 (BIND) [PMID 15735688]; IL5 (BIND) [PMID 15735688]; IL7R (HPRD) [PMID 7719938, 20974963]; IL9 (BIND) [PMID 15735688]; ILKAP (IntAct/BioGRID) [PMID 26496610]; INSR (BioGRID/HPRD) [PMID 12456798]; IPO8 (BIND) [PMID 15735688]; IRF1 (BIND) [PMID 15735688]; JAK1 (BioGRID/HPRD) [PMID 9047382, 11722592]; JAK2 (BioGRID/HPRD) [PMID 7925280, 9047382, 9575217, 10770492, 34197875]; JAK3 (BioGRID/HPRD) [PMID 9047382, 18250158].
STAT5A interacts with KIT (HPRD) [PMID 10358045]; KLHL7 (IntAct/BioGRID) [PMID 28514442, 33961781]; KRT6B (BIND) [PMID 15735688]; KRT8 (BIND) [PMID 15735688]; KRT83 (IntAct) [PMID 26496610]; KRT87P (BioGRID) [PMID 26496610]; LCK (HPRD) [PMID 10825200]; LEF1 (BioGRID) [PMID 24394665]; MAGEA12 (IntAct/BioGRID/HPRD) [PMID 16189514]; MAP3K1 (BIND) [PMID 15735688]; MAPK1 (IntAct/BioGRID/HPRD) [PMID 10194762, 10996427, 25241761]; MAPK3 (BIND/HPRD) [PMID 10194762]; MARS1 (BIND) [PMID 15735688]; MDM2 (BIND/BioGRID) [PMID 15735688, 33767425]; METAP2 (BIND) [PMID 15735688]; METTL6 (BioGRID) [PMID 21988832]; MRPS6 (BioGRID) [PMID 21988832]; MSX2 (BIND) [PMID 15735688]; MYB (BioGRID) [PMID 19036881]; NAB2 (BIND) [PMID 15735688]; NARF (BioGRID) [PMID 24394665]; NCOA1 (BioGRID) [PMID 12954634]; NCOR2 (BIND/HPRD) [PMID 11726519, 15735688]; NFKB1 (BioGRID) [PMID 21763497]; NLK (BioGRID) [PMID 24394665].
STAT5A interacts with NMI (BIND/IntAct/BioGRID/HPRD) [PMID 9989503]; NOL4 (BioGRID) [PMID 33961781]; NPM1 (BIND) [PMID 15735688]; NR2C2 (BioGRID) [PMID 30463901]; NR3C1 (HPRD) [PMID 9528750]; NTS (BIND) [PMID 15735688]; OLIG1 (IntAct/BioGRID) [PMID 25814554]; P4HA2 (BIND) [PMID 15735688]; PCDHGA7 (BIND) [PMID 15735688]; PDGFRA (HPRD) [PMID 9484840]; PDGFRB (IntAct/DIP/BioGRID/HPRD) [PMID 9484840, 25241761]; PDHA1 (IntAct/BioGRID) [PMID 26496610, 28514442, 33961781]; PDHB (IntAct/BioGRID) [PMID 26496610, 28514442, 33961781]; PDHX (IntAct/BioGRID) [PMID 26496610, 33961781]; PDK2 (IntAct/BioGRID) [PMID 28514442, 33961781]; PDK3 (IntAct/BioGRID) [PMID 28514442, 33961781]; PDLIM4 (BIND) [PMID 15735688]; PFDN5 (BIND) [PMID 15735688]; PGR (BioGRID) [PMID 21464042]; POM121C (BioGRID) [PMID 21988832]; POU2F1 (HPRD) [PMID 14645506]; POU4F3 (BIND) [PMID 15735688]; PPARG (BioGRID) [PMID 18927468, 23223023]; PPIB (HPRD) [PMID 11997457]; PPP2CA (HPRD) [PMID 11440634].
STAT5A interacts with PRMT1 (BioGRID) [PMID 18413343]; PRTFDC1 (IntAct/BioGRID/HPRD) [PMID 16189514]; PTPN1 (IntAct/BioGRID/HPRD) [PMID 10993888, 12237455]; PTPN11 (BioGRID/HPRD) [PMID 10617656, 12060651, 15334659]; PTPN2 (HPRD) [PMID 11773439]; R3HDM2 (IntAct/BioGRID) [PMID 26496610]; RAD50 (BIND) [PMID 15735688]; RASAL1 (BIND) [PMID 15735688]; RBMX (IntAct/BioGRID) [PMID 21988832]; RHOBTB3 (BIND) [PMID 15735688]; RNF13 (IntAct/BioGRID) [PMID 26496610]; RUNX2 (BioGRID) [PMID 23533197]; SF3A1 (BioGRID) [PMID 33961781]; SHC1 (IntAct/BioGRID/HPRD) [PMID 10996427, 23397142]; SLC22A4 (BIND) [PMID 15735688]; SLC22A5 (BIND) [PMID 15735688]; SMARCA4 (BioGRID) [PMID 17387179]; SNRPF (BIND) [PMID 15735688]; SOAT2 (BIND) [PMID 15735688]; SOCS7 (BioGRID) [PMID 15677474]; SP1 (BIND) [PMID 15735688]; SPICE1 (IntAct/BioGRID) [PMID 26496610]; SQSTM1 (BioGRID) [PMID 21771882]; SRC (HPRD) [PMID 10358079]; STAP2 (IntAct/HPRD) [PMID 15611091].
STAT5A interacts with STAT1 (IntAct/BioGRID/HPRD) [PMID 10358045, 25241761]; STAT3 (HPRD) [PMID 9398404]; STAT5B (IntAct/BioGRID/HPRD) [PMID 8702919, 9162035, 9398404, 9528750, 10358045, 10537136 and 3 more]; SYK (HPRD) [PMID 10825200]; TAF7 (BIND) [PMID 15735688]; TBX3 (BIND) [PMID 15735688]; TCF12 (IntAct/BioGRID) [PMID 25416956]; TCF7 (BIND) [PMID 15735688]; TEK (HPRD) [PMID 14726409]; TET2 (BioGRID) [PMID 30404004]; TLR2 (IntAct/BioGRID) [PMID 28514442, 33961781]; TRIM67 (BioGRID) [PMID 36215168]; TSLP (HPRD) [PMID 11418668]; TXNDC11 (BioGRID) [PMID 21988832]; UGT2B4 (BioGRID) [PMID 21988832]; WNK1 (BIND) [PMID 15735688]; ZNF366 (BIND) [PMID 15735688]; ZNF596 (IntAct/BioGRID) [PMID 21988832]; ZRANB1 (BioGRID) [PMID 35944360].
STAT5A is in a complex with STAT3 (IntAct) [PMID 12039028, 14681455, 24058793]; STAT5B (IntAct) [PMID 12039028, 14681455, 15561601, 24058793].